Nose
Homo sapiens, Enrichr library PhenGenI Association 2021

Set type: genes mapped to variants associated with a trait
Resource: https://www.ncbi.nlm.nih.gov/gap/phegeni

Genes (53):
ALX1, ATG3P1, BMP7, CACNA2D3, DCHS2, DDIT4L, DICER1, DLC1, DMRT2, EHF, EMCN, EPHB3, FOXC2, FOXL1, GLI3, GLIS1, GLUD1, GSTA4, GSTA9P, HSPE1P1, ITM2A, LINC00261, LINC00676, LINC00886, LINC01152,
LINC01432, LOC101929608, MAFB, MAGEF1, MAN1C1, MSRA, MYO16-AS1, NLRP5, PAX3, PPP1R3B, RAD51B, RASSF9, RIMKLBP2, RNASE2CP, RNASE3, ROBO1, ROR2, RPL15P2, RPL23AP28, RPL41P1, RPS27AP14, RUNX2, SFRP2, SUPT3H, TBX22,
TNKS, ZC3H11B, ZNF787
